Organism: Rattus norvegicus
Source: Gene Ontology annotations
Aspect: biological process
Evidence codes: IDA direct assay; ISO sequence orthology

Genes annotated directly (3):
- F12: involved in, ISO
- Hpse (heparanase): involved in, ISO
- Kng2 (kininogen 2): involved in, IDA PMID:6685967

GO term: Factor XII activation
Any process that activates Factor XII (Hageman factor). Factor XII is a protein synthesized by the liver that circulates in an inactive form until it encounters collagen or basement membrane or activated platelets (as occurs at the site of endothelial injury). Factor XII then undergoes a conformational change (becoming factor XIIa), exposing an active serine center that can subsequently cleave protein substrates and activate a variety of mediator systems. Factor XII is a participant in the clotting cascade as well as the kinin cascade.
Identifier: GO:0002542
Synonyms: Hageman factor activation
Parent terms: is a regulation of acute inflammatory response; is a positive regulation of protein processing; part of plasma kallikrein-kinin cascade
Regulates: positively regulates activation of plasma proteins involved in acute inflammatory response
